# DMBX1 (diencephalon/mesencephalon homeobox 1)

Organism: Homo sapiens
Source: ChEA3, Enrichr query co-occurrence library
Content: the 300 genes that most often appear with the factor in gene lists submitted for enrichment analysis

Co-occurring genes (294):
ZIC2 AURKB LHX1 TINAGL1 OTX2 EGR1 OTX1 NCOA3 LMX1B PLPPR3 DLEC1 LEF1 CXCR4 ATF3 SIX1 TBX15 BHLHE40 CHD6 MEIS2 CYP26A1 MAFB SP5 CACNA1A FZD9 EOMES
IRX2 COL1A1 HAND1 ID3 EBF2 FOS BMP7 ALX4 PITX2 ETV4 MELTF EGR2 PTP4A3 MN1 HOOK2 OSER1 EBF3 EFNA2 GATA3 CD82 LOXL2 MRTFA SOX9 GBX2 DLK1
CASZ1 ADM FOXC2 SHISA2 GATA6 NFIA LINGO1 IGSF21 MEIS1 EN1 RHOU CELSR1 ETV5 WNT7B ALPL IGFBP3 ZIC5 LHX2 SHISA3 CRABP1 PAX6 PTPRU CADPS2 CCND1 TWIST1
FOXC1 HHAT CYP1B1 PAX2 LYPD6B COL9A2 TFAP2A EPHA4 POU3F1 MSX1 OLFML2A PRDM16 FOXA1 LMX1A TNNT1 RGMA GATA4 SOX2 TENM4 FGFR1 NEFL CENPF MLXIPL COL4A2 HOXB9
SP8 DMRTA2 HES2 TGFBR3 PXDN RORA ZIC3 RBM20 SERPINE2 NR5A1 NR4A2 CPA4 PMEL SEMA6A PREX1 ENC1 ACTA2 VSIG2 PAX5 PAX7 CXXC1 HOOK1 MLF2 BCL11A DKK1
LRIG1 GRIK3 ANKRD1 HEY1 NEUROG2 SEMA5B SHOX2 NFIB TENT5B POU3F2 COL13A1 SNAI2 TGFBI NR5A2 EN2 LMO1 POU4F1 TCF7L2 CXCL10 PITX1 SLC6A2 SOX1 SERPINB8 PROX1 TMEM54
DDIT4 COL26A1 IGFBP5 PCDH10 BHLHE41 EFNB2 HLX LRP1B IRX3 DLL1 DLX2 EGR3 PKDCC EDN2 BARHL2 HAND2 WNT5A SAMD11 MYBL2 PBX3 SLC30A3 EMX1 COL4A1 PRDM1 UNC5B
KCNK12 NES BMP2 FADS1 LAMA1 COLEC11 KIF1A ESPN CYP26B1 ALDH1A2 ZIC1 MOXD1 MSX2 COL2A1 FA2H NAV2 BARX2 BARX1 VCAN ESRRG CLDN3 CBLN1 CLDN7 EPAS1 GFI1
PDGFRA LRP2 LHFPL3 SPRY4 MESP1 DLX1 GLIS1 GAD1 LPAR1 EBF1 GDF15 BCAR3 FZR1 IRX1 SERPINE1 LHX9 TAL1 FZD2 FGF8 SOX17 LAMC2 IER5 PAPPA BAMBI ONECUT2
SLC47A1 TNC LGALS12 TFAP2C OVOL2 EPHB2 PCDH7 HMGA2 DLX3 BCL11B LHX4 SPRY1 SFRP2 OLFML3 RUNX3 GJA1 NR2F1 NELL2 DDR2 PRKCSH GLIS3 E2F2 NGEF CNTNAP2 SPON1
CDH15 STC2 SOAT2 TFAP2B LHX5 INSM1 MNX1 EFEMP1 HOXB13 KLF6 NAV1 NR2F2 HOXB2 SMIM29 KCNG1 SALL4 CCN1 WNT4 GATA2 EPHB3 GLI2 HEYL RAP1GAP TBX3 SEMA3F
ZMIZ1 LHX6 ESRP1 CHEK2 CDH23 WNT3 MEF2C FOXD1 GATD3 PAX3 SULF2 CUX2 IFITM1 EFNA5 GRM4 ZBTB7C ASS1 DUSP4 ONECUT1
